Spinal Diseases
Homo sapiens, Harmonizome dataset HuGE Navigator Gene-Phenotype Associations

Set type: phenotype
Association: gene-phenotype associations by automated GWAS curation
Measurement: genetic association by text-mining

Genes (17):
- AR (androgen receptor)
- CHD7 (chromodomain helicase DNA binding protein 7)
- CILP (cartilage intermediate layer protein)
- COL11A2 (collagen type XI alpha 2 chain)
- COL1A1 (collagen type I alpha 1 chain)
- COL9A2 (collagen type IX alpha 2 chain)
- COL9A3 (collagen type IX alpha 3 chain)
- IGF1R (insulin like growth factor 1 receptor)
- IL1A (interleukin 1 alpha)
- IL1B (interleukin 1 beta)
- IL1RN (interleukin 1 receptor antagonist)
- IL6 (interleukin 6)
- MMP1 (matrix metallopeptidase 1)
- MMP2 (matrix metallopeptidase 2)
- MMP3 (matrix metallopeptidase 3)
- MMP9 (matrix metallopeptidase 9)
- VDR (vitamin D receptor)
